Organism: Homo sapiens
Source: Harmonizome dataset Pathway Commons Protein-Protein Interactions
Set type: interacting protein
Association: protein-protein associations from low-throughput or high-throughput protein-protein interaction data
Measurement: association by data aggregation

Genes (26):
APOH, APP, C1QBP, CD93, EPAS1, F11, F9, GP1BA, GP1BB, GP5, GP9, HIF1A, HNF4A, KLKB1, KNG1, KRT1, MMP12, MMP13, MMP14, SERPINC1, UBC, UBE2D1, UBE2D2, UBE2D3, UBE2E1,
UBE2N

Set: F12
coagulation factor XII (Hageman factor). This gene encodes coagulation factor XII which circulates in blood as a zymogen. This single chain zymogen is converted to a two-chain serine protease with an heavy chain (alpha-factor XIIa) and a light chain. The heavy chain contains two fibronectin-type domains, two epidermal growth factor (EGF)-like domains, a kringle domain and a proline-rich domain, whereas the light chain contains only a catalytic domain. On activation, further cleavages takes place in the heavy chain, resulting in the production of beta-factor XIIa light chain and the alpha-factor XIIa light chain becomes beta-factor XIIa heavy chain. Prekallikrein is cleaved by factor XII to form kallikrein, which then cleaves factor XII first to alpha-factor XIIa and then to beta-factor XIIa. The active factor XIIa participates in the initiation of blood coagulation, fibrinolysis, and the generation of bradykinin and angiotensin. It activates coagulation factors VII and XI. Defects in this gene do not cause any clinical symptoms and the sole effect is that whole-blood clotting time is prolonged. [provided by RefSeq, Jul 2008] (NCBI Entrez Gene Database, 2161)
Link: http://www.ncbi.nlm.nih.gov/gene/2161
